GO term: hexameric IgM immunoglobulin complex
Species: Sus scrofa
Database: Gene Ontology annotations
Description: A circulating form of IgM consisting of a hexamer of IgM core units with a single J chain polypeptide.
Identifier: GO:0071757
Synonyms: hexameric IgM antibody
Parent terms: is a IgM immunoglobulin complex, circulating
Aspect: cellular component
Evidence codes: IEA electronic annotation

Genes annotated directly (1):
- IGHM: part of, IEA
